# PRKCQ (protein kinase C theta)

Organism: Homo sapiens
Source: ChIP-Atlas target genes
Method: ChIP-seq peaks within 5 kb of the transcription start site, averaged over public experiments; at most 1,000 genes are listed

Genes ranked by mean peak score (1000):
KMT2A, SLC39A14, PAXBP1, NGB, WDR74, POLN, HAUS3, SNX12, HSPE1-MOB4, HSPE1, HSPD1, TTYH1, TINAGL1, BAIAP2L2, ZNF76, RAB5IF, NPNT, ADI1, YJU2, CRYBB2, LRP2, COQ8A, SCGB1C2, TARBP2, MAP3K12,
ELMOD1, LOC105370980, PDE1C, HEMK2, MDGA1, ZMYM3, TNNI2, KCNIP4, STK32C, LRRC27, ANKRD26, SYT2, FILIP1L, CMSS1, COL6A1, CCDC200, ILF2, KNL1, H4C8, TUBD1, RPS6KB1, CYP2A6, CREB3L3, WBP4, ELF1,
RNASE4, ANG, PLA2G7, SLITRK3, SPDYE14, SPDYE10, DMBX1, MAGEA2B, MAGEA2, CSAG3, GDF6, PHYH, PDGFB, DNAJA3, NR2F1, BCL9, TNRC6A, LOC107986453, RAB35, CFAP418, HMGN4, SNX16, H3C10, H2BC13, H2AC13,
CPLX2, H2BC14, H2AC14, DUX4, SCGB1C1, CIMAP1A, RHOC, SYT7, MECOM, VMA22, NAV3, TRIM7, SOX5, ELAVL2, ELAPOR1, CFAP276, IP6K1, TYR, CYP2A13, RORC, C2CD4D, STX6, DCT, TMX4, TLR6,
H2BC8, H2AC8, INTS5, PIR, BMX, PHF12, MYH14, MYNN, ACTRT3, HOXB13, LDB2, CST9, ZNF143, TMEM100, RNASET2, KRTAP9-6, ZNF462, DOCK9, DHRS9, LCK, CABIN1, C13orf42, CLUL1, RHOBTB2, SPRTN,
HES7, EXOC8, SLC27A1, SACM1L, CYSLTR2, NR5A1, H3C6, FBLL1, CACNG2, FGF13, NCOA7, HSPA6, ERCC2, TAC1, GPR78, SHOX2, RSRC1, POM121, EXOG, PIGQ, NHLRC4, ZNF697, ENTPD6, VCF1, MPI,
ZFP64, XRCC5, GCGR, NHERF2, TAF7L, ERAP1, POLR2J3, TP53I3, TSR2, RABGEF1, SMARCA4, CYP2A7, RAPGEF2, MLST8, NBEAL2, CCDC12, HOXC8, GBA1, WT1, GABRA2, NEMF, MTRNR2L8, SURF4, LTA4H, MTRNR2L2,
MSH3, DHFR, CBLN4, SPATC1L, IFITM10, QRFPR, CD163L1, BRWD3, PRDM6, TMEFF2, FOXN1, STYXL1, AIFM2, RBFOX3, POU2F1, SIRT4, ALOXE3, PKD1L2, CENPBD1P, HIP1, ANO3, LRCOL1, SRSF10, KMT5C, MTRNR2L1,
RAPH1, DACH1, PLXDC1, POLA2, MID1, FRG2, ITGB1, CACNG3, SLC35F3, NOL3, LASP1, RICTOR, HIF3A, HOXC6, HOXC4, POLR2J, HNRNPH1, CALN1, FAM222B, IGFBP4, TMLHE, SPRY3, LUC7L2, FMC1-LUC7L2, FMC1,
CELF2, BCL6, SUGP2, ARMC6, CRACR2A, SPATA13, LIMD1, SHF, CPLX1, ZP3, KLK14, ENTREP2, ACTA1, RPL26, TARS1, H3C15, H3C14, H2AC19, H2AC18, NDUFS7, SIRPB1, SAA2-SAA4, SAA2, VPS26B, PCNX1,
NCAPD3, HELT, ADGRL1, IGFL2, OR10G9, OR10G8, SEMA5B, SMIM11B, SMIM11, KDELR1, GRIN2D, MEIS3, CD79A, ARHGEF1, FAM220A, PPP2R2C, HTR1F, CCDC66, HECW2, TTBK1, PPM1L, MMP2, GABRE, SKIDA1, CASC3,
CEACAM4, ADGRG1, USP39, C2orf68, RGPD2, RGPD1, PARVB, THOC3, CALCR, NPAS3, OR1F1, XRCC2, FOXP1, SAYSD1, KMO, PABPC5, TMEM82, FAM241A, C19orf81, FAM24B, POLR3E, TRPC5, RTL4, ATP6V0E2, NAPSA,
RASGRF2, C1orf198, HMGA2, HNRNPA1, CBX5, UGT1A3, TCF4, UTP14A, NEK2, IL1R2, MRGPRG, SDHA, CCDC127, GPR139, CXorf38, LMX1B, ACTL9, MAPK8, POLDIP3, C10orf88, ITPA, DDRGK1, ANGPT4, MGAT4A, SPPL2B,
LSM7, TMEM107, PVR, UPK2, NPIPB5, ZNF536, H2BC4, H2AC6, LHPP, FLI1, FCHSD2, ATAD3C, PRRT2, PAGR1, MVP, APOLD1, PTPN6, C12orf57, TSGA13, KHDRBS1, PRMT2, FNDC10, SP140, SP110, PPP6R1,
EEF1AKMT1, COLEC10, COL12A1, CHRNA9, FADS2, MEIS2, CUL7, TMEM119, FAM236B, FAM236A, CRLF2, INSC, TRAF3IP2, GTF3A, CGREF1, UGT3A2, MYLK3, KCNIP3, AQP12B, BASP1, TMEM216, PRKG2, HEXIM1, ZBTB20, TRAF3IP3,
YEATS4, GAS2L3, BORCS6, LRRC36, KCTD19, VEGFC, PDE4B, NASP, BCKDK, GCNT3, COL23A1, LMBRD2, SCML1, PARP2, REPS2, H1-2, H4C15, H4C14, AQP12A, LCTL, LMBR1L, SLC6A19, SH3YL1, CYP4F22, ACP1,
CUBN, CREM, ZC3H8, PLEKHG6, CELF4, NODAL, MTCL2, NPRL3, RAD21, GRP, FNDC7, PRR30, PREB, P3H2, NCEH1, TNR, TRPV1, TMC3, CD96, ABCF3, CHST4, PRAMEF7, GABRA4, BMAL1, PRMT8,
CHRNB1, IGLL5, BRINP1, ST6GALNAC1, POU4F2, DAGLB, EXT1, MIS18A, NAGK, NDP, DDAH1, CCN1, ISLR2, EEPD1, SLC39A8, TAF9, RAD17, AK6, PDCD5, ACTN4, PDE1A, TIGAR, RABL2A, PCBP3, MLXIPL,
GPRC5D, DCX, PSG8, SYT8, AAR2, KCNAB2, CCNQ, MRPL53, EID2B, ALOX12B, TIGD2, ERICH1, DLGAP2, LRP1B, PYDC2, TMEM132B, SYT15, GPR85, OR10D3, KCNH2, VIL1, GABRA3, CRBN, GPAT2, PCIF1,
AXL, WHRN, RUFY3, GDF5, CPT2, DNASE2B, PGP, GOLGA6L6, BRICD5, CFAP74, DNAJA4, AP3B2, ZNF232, USP6, NBPF1, ZFHX4, RBM28, H1-3, CCDC125, PDZK1IP1, MTHFSD, RYR3, CSRNP2, XPO5, POLH,
FOXI2, ZNF687, FBXO31, KCNH7, NPIPB3, KRTAP23-1, OR4D11, TOLLIP, PDE4DIP, PHACTR3, LINC01638, PDRG1, OMP, SLCO2A1, PDE4A, TNFRSF6B, RANBP3, ESRP1, CCDC146, ZNF789, ATP5MF-PTCD1, ATP5MF, TMEM8B, LFNG, FAM221B,
ACTRT2, TBX21, IGSF5, RBPJ, SLC16A14, DLGAP4, SHOX, ACMSD, PALLD, HPSE2, ERBB2, TMEM139, RABIF, CASP2, BPIFA1, NCR3, RSRP1, WIPI2, RNF32, HNRNPL, RPP38, GALNT3, ZNF275, GSTA4, SKP2,
H3C11, H1-5, CIMAP1D, MADCAM1, RPAP3, CCDC134, BCAS3, RABGAP1L, LOC100287896, LIPT2, FRG2C, OGFR, SELENOI, ANGPTL6, ADGRF3, MAP4, HEYL, LGR6, USP17L7, USP17L2, TMEM217, TBC1D22B, NPIPB4, RAP1GAP2, GNA12,
TCEAL1, MCRS1, CAMK2N2, ACTN2, SUPT20HL2, DOK4, FAIM, SERPIND1, OR51I2, TSLIG3A, ZNF12, BECN2, SP2, RTP2, NLGN3, MYPOP, GJB6, SPATA16, TMEM63B, MRPL14, IFNAR1, CCKBR, TTI2, H4C2, H3C2,
H2AC4, HDAC2, JUNB, EPHX2, LST1, H2BC11, H2AC11, RABEP1, CHD4, TRIM37, SLITRK5, RFX4, BTN3A3, CNOT3, NYAP2, ARRDC4, DEXI, CLEC16A, SCML4, SOX30, C5orf52, ZBTB17, TP53I11, NEK6, NDEL1,
PPP1R2B, DEAF1, SMIM17, BNIP3, TEPSIN, RUBCNL, NDUFAF8, CBY3, TMEM31, H2AC16, KLHDC7A, ENAM, VGLL1, TMEM250, TRNP1, MAST4, WDR4, PPM1D, FSCN2, CAV3, CSF1R, CHMP7, MBP, HINT1, PARD6B,
SKA2, PRR11, SMOC1, MS4A12, HSPA5, MRPL54, APBA3, PPARGC1A, RNASE9, CER1, CCDC160, MYH1, MOSPD2, RBP5, CLSTN3, ARHGAP24, HMGB4, RD3, PRR20E, PRR20D, PRR20C, PRR20B, PRR20A, SLC16A9, GRAMD1B,
GARIN5A, EMC10, SFN, PTF1A, LIME1, SLC17A8, WNT9B, DOLPP1, RBM14-RBM4, RBM14, CEP20, KDM8, NLK, H4C11, SHQ1, SCCPDH, GATD3B, GATD3, NSD2, CLEC9A, PPP2CA, MGA, OGFRL1, ARAP3, TAX1BP3,
EMC6, HSBP1L1, ALDH3A1, TK2, CKLF-CMTM1, CKLF, CACNA1C, SNRNP70, EHMT1, MEIS1, RHO, TMEM141, PITPNB, H3C8, H2BC10, PRR5, HP1BP3, TACC2, SMG9, SMIM41, MSL2, FHIT, CD38, CCDC60, SSH1,
CXXC4, H4C12, CFAP157, TUBB4B, KIAA1586, CDC42EP4, RFTN2, HSPA12A, ZNF451, BEGAIN, DNM2, PAX6, LOC102723623, GOLGA6L22, ARRDC3, DNAJC6, SPOP, GALR1, CYGB, CNR2, BRINP3, MTRNR2L9, H2BC21, H2AC21, H2AC20,
HNRNPC, RPS4Y1, ZNF415, EPX, CASQ2, NTF3, HCN4, NOB1, TMEM121, DHX9, SAMHD1, CERS5, TTC34, TOM1L2, SERPINA11, H3-4, DRC3, BRIP1, MAFK, IL17REL, ZNF197, CHD1, APOBEC1, PLEKHG3, ABCA3,
MGAM2, WNT8B, MOGS, SERPINB7, LOC100129484, ZNF195, RNF38, LMOD1, TSPY1, CDC7, CCDC183, ZNF775, ZCCHC7, AMZ2, NHSL1, ANKRD55, SLC35B2, NFKBIE, DDX11, CYP3A5, CACNG7, ARHGEF35, SYNGR4, SMTNL2, ZNF407,
USP21, NCOA3, C6orf136, ZBTB4, SPDYE12, SLC35G6, POLR2A, FAM167B, AGBL4, ARHGEF18, NFILZ, IZUMO2, ARHGAP6, SOX8, LMF1, SYCE1, RHBDF2, NEK10, CAMK2N1, RFX5, EPS8L2, PLIN3, P4HB, ZNF479, DAB2,
SRSF7, KRT36, DLG2, TSNAX, KIAA1217, GPR87, CALM1, CIC, CCNT2, ZMYM4, PEX12, ILRUN, FAM240C, AP2B1, INMT, EML1, THAP10, PNMA1, LRRC49, KAZN, UCN2, PFKFB4, FRMD5, FZD10, OCSTAMP,
KRTAP5-5, SUSD6, STIP1, SARS1, PPP1R9B, BRMS1, B4GAT1, OSCAR, NDUFA3, TMED4, ZSWIM2, MAN1B1, CYP4F11, OR4C13, LDHA, NPHS1, KIRREL2, LOC102723971, TRAT1, IER3, FLOT1, ITM2C, AP3M2, TRMO, LRIG1,
CFAP69, KXD1, LONP1, CATSPERD, LONRF1, PABIR1, CDK2AP1, MANF, CSDE1, NPAS4, STMN3, RTEL1, FAAP20, PRKACA, OSBP, TFAP4, EIF5, ANO10, ABHD5, PLIN2, GABPB1, IER5, ZNF576, RPLP0, IRGQ,
SPAG8, HINT2, ALKBH5, KDM4B, SRSF1, GTPBP6, STK17A, SAFB2, SAFB, LIG3, ARID4A, TFAP2D, SNRNP25, POLR3K, RBM17, MAP2K7, PCYT1A, MOK, C4BPA, KHSRP, MIOX, CCDC57, TDRKH, POLR2J2, LIMK2,
APP, MTMR4, PLEKHG2, RAB5B, PRRT1, PPT2, H4C13, KCNK16, PCDHA8, PCDHA7, CDH9, CCNI, RAB18, KRT25, BAIAP2, SAMD4B, GMFG, NADK, STARD8, SRGAP2B, SLC22A11, RNF220, RUMY4, RUMY3, LOC100289561,
DNAJB4, CKS2, H3-7, GRB2, H4C1, H3C1, H1-1, SYS1, PPP1CB, IFT81, EIF2AK3, ISOC2, ATP12A, RFX1, BRD2, PSG7, NR5A2, KCTD7, UBE2V1, TBX2, ZNF638, TMEM120A, SST, H2BC5, H1-4,
DCUN1D4, WDR13, HNRNPAB, ZDHHC12, TMEM275, TLX3, KCNN3, SRGAP2C, RUMY2, TES, ST8SIA1, KCTD13, CCT5, ATPSCKMT, ARHGDIB, ZNF217, SLC2A11, KCNK17, OR9A4, SUPT20HL1, MYMK, KLK6, DENND2B, ARID1B, ST6GALNAC5
